microRNA set: cerebellum morphogenesis
Species: Homo sapiens
Database: miEAA, miRPathDB GO Biological process mature

microRNAs (2):
hsa-miR-101-3p, hsa-miR-448
